GO term: L-glutamine metabolic process
Species: Escherichia coli K-12
Database: Gene Ontology annotations
Description: The chemical reactions and pathways involving glutamine, 2-amino-4-carbamoylbutanoic acid.
Identifier: GO:0006541
Synonyms: glutamine metabolism
Parent terms: is a proteinogenic amino acid metabolic process
Child terms with annotated genes: L-glutamine catabolic process (2); ammonia assimilation cycle (3); L-glutamine biosynthetic process (2)
Aspect: biological process
Evidence codes: IBA biological aspect of ancestor; IDA direct assay; IEA electronic annotation; IMP mutant phenotype

Genes annotated directly (8):
- asnB (asparagine synthetase B): acts upstream of or within, IMP PMID:6102982
- carA (carbamoyl-phosphate synthetase small subunit): acts upstream of or within, IMP PMID:1827118 | involved in, IEA
- carB (carbamoyl-phosphate synthetase large subunit): involved in, IBA
- glsA (glutaminase 1): involved in, IEA
- glsB (glutaminase 2): involved in, IEA
- purF (amidophosphoribosyltransferase): acts upstream of or within, IMP PMID:2188964; IDA PMID:7037784
- purL (phosphoribosylformylglycinamide synthetase): acts upstream of or within, IDA PMID:2659070
- pyrB (aspartate carbamoyltransferase catalytic subunit): involved in, IBA

Further genes annotated to more specific terms (4):
gltB, glnA, puuA, gltD
